negative regulation of phosphatidylinositol biosynthetic process
Saccharomyces cerevisiae S288C, Gene Ontology annotations

Any process that decreases the frequency, rate or extent of the chemical reactions and pathways resulting in the formation of phosphatidylinositol.

Identifier: GO:0010512
Parent terms: is a regulation of phosphatidylinositol biosynthetic process; is a negative regulation of phospholipid biosynthetic process
Regulates: negatively regulates phosphatidylinositol biosynthetic process
Aspect: biological process
Evidence codes: IMP mutant phenotype

Genes annotated directly (1):
- GTS1 (Gts1p): involved in, IMP PMID:18208507
